NCI-H720
Homo sapiens, Harmonizome dataset COSMIC Cell Line Gene CNV Profiles

disease: atypical carcinoid (Cell Line Ontology, CLO_0008110)

Set type: cell line
Association: gene-cell line associations by copy number variation of gene across cell lines
Measurement: copy number variation by microarray

High copy number (14):
- NBAS (NBAS subunit of NRZ tethering complex)
- DDX1 (DEAD-box helicase 1)
- MYCN (MYCN proto-oncogene, bHLH transcription factor)
- MYCNOS (MYCN opposite strand)
- COL4A5 (collagen type IV alpha 5 chain)
- COL4A6 (collagen type IV alpha 6 chain)
- IRS4 (insulin receptor substrate 4)
- PSMD10 (proteasome 26S subunit, non-ATPase 10)
- TEX13B (testis expressed 13B)
- MID2 (midline 2)
- VSIG1 (V-set and immunoglobulin domain containing 1)
- ATG4A (autophagy related 4A cysteine peptidase)
- CYRIA (CYFIP related Rac1 interactor A)
- SNORA40 (small nucleolar RNA, H/ACA box 40)

Low copy number (1):
- ALG1L2 (ALG1 chitobiosyldiphosphodolichol beta-mannosyltransferase like 2)
